# embryonic pattern specification

Organism: Caenorhabditis elegans
Source: Gene Ontology annotations
Aspect: biological process
Evidence codes: IBA biological aspect of ancestor; IGI genetic interaction; IMP mutant phenotype

The process that results in the patterns of cell differentiation that will arise in an embryo.

Genes annotated directly (13):
- apx-1 (Anterior pharynx in excess protein 1;Delta-like protein;EGF-like domain-containing protein): involved in, IMP PMID:7585963
- glp-1 (glp-1/Notch intracellular domain): involved in, IGI with pop-1 PMID:7585963; IMP PMID:7585963
- mbk-2 (Dual specificity tyrosine-phosphorylation-regulated kinase mbk-2): involved in, IMP PMID:12967564
- mex-3 (Growth-regulating factor;K Homology domain-containing protein): involved in, IMP PMID:8861905
- nob-1 (Homeobox protein nob-1): involved in, IMP PMID:10781051
- oma-1 (CCCH-type zinc finger protein oma-1): involved in, IMP PMID:12781695
- pal-1 (Homeobox protein pal-1): involved in, IMP PMID:8861906
- par-1 (Serine/threonine-protein kinase par-1): involved in, IGI with pop-1 PMID:7585963; IMP PMID:7585963
- pie-1 (Pharynx and intestine in excess protein 1): involved in, IGI with pop-1 PMID:7585963; IMP PMID:7585963
- pop-1 (Protein pop-1): involved in, IMP PMID:20824072; IGI with glp-1, mex-1, par-1, pie-1 PMID:7585963; IMP PMID:7585963
- pos-1 (RNA-binding protein pos-1): involved in, IMP PMID:9834181
- skn-1 (BZIP domain-containing protein;Protein skinhead-1): involved in, IMP PMID:8861906
- unc-62 (Homeobox protein unc-62): involved in, IBA

Further genes annotated to more specific terms (34):
rbx-1 cap-2 pptr-1 drh-3 pam-1 wrt-4 wrt-8 emb-30 cyb-2.2 ekl-1 pgl-1 elli-1 cyb-2.1 meg-2 wrt-1 usp-46 pptr-2 meg-4 cul-2 src-1 nop-1 meg-1 gpa-16 meg-3 sir-2.4
ego-1 math-33 zyg-11 T05H10.1 npp-10 tag-250 elc-1 cdk-1 csr-1

Identifier: GO:0009880
Parent terms: is a pattern specification process; part of embryo development
Child terms with annotated genes: embryonic axis specification (33); blastoderm segmentation (34)
